RP11-160H22.5
Homo sapiens, miEAA, NPInter mature

microRNAs (7):
hsa-miR-106a-3p, hsa-miR-130a-3p, hsa-miR-23a-3p, hsa-miR-23b-3p, hsa-miR-23c, hsa-miR-326, hsa-miR-330-3p
